Organism: Homo sapiens
Source: miEAA, GO Annotations indirect mature

microRNAs (372):
hsa-miR-3685 hsa-miR-6748-5p hsa-miR-511-3p hsa-miR-520c-3p hsa-miR-6773-3p hsa-miR-92a-3p hsa-miR-892b hsa-miR-195-5p hsa-miR-93-5p hsa-miR-3609 hsa-miR-4474-5p hsa-miR-4328 hsa-miR-7159-5p hsa-miR-335-3p hsa-miR-6769a-5p hsa-miR-6736-5p hsa-miR-505-3p hsa-miR-31-3p hsa-miR-6836-3p hsa-miR-6086 hsa-miR-181b-5p hsa-miR-363-5p hsa-miR-4773 hsa-miR-520g-3p hsa-miR-3065-3p
hsa-miR-497-5p hsa-miR-4499 hsa-miR-6499-3p hsa-miR-1266-3p hsa-miR-4722-5p hsa-miR-6742-3p hsa-miR-648 hsa-miR-143-5p hsa-miR-512-5p hsa-miR-3942-3p hsa-miR-8085 hsa-miR-4433a-3p hsa-miR-17-3p hsa-miR-1976 hsa-miR-33b-3p hsa-miR-636 hsa-miR-1-3p hsa-let-7b-5p hsa-miR-4423-5p hsa-miR-6808-5p hsa-miR-4251 hsa-miR-202-5p hsa-miR-98-5p hsa-miR-3152-5p hsa-miR-6733-3p
hsa-miR-1277-5p hsa-miR-5690 hsa-miR-143-3p hsa-miR-4652-3p hsa-miR-744-5p hsa-miR-4720-3p hsa-miR-6843-3p hsa-miR-17-5p hsa-miR-6745 hsa-miR-526b-3p hsa-miR-3200-5p hsa-miR-4418 hsa-miR-6730-5p hsa-miR-4700-3p hsa-miR-7110-3p hsa-miR-5698 hsa-miR-6821-3p hsa-miR-6756-5p hsa-miR-6757-3p hsa-miR-4749-5p hsa-miR-4495 hsa-miR-186-5p hsa-miR-4727-5p hsa-miR-383-3p hsa-miR-6881-3p
hsa-miR-4302 hsa-miR-4768-3p hsa-miR-5089-5p hsa-miR-192-5p hsa-miR-150-5p hsa-miR-4775 hsa-miR-4763-5p hsa-miR-508-5p hsa-miR-4306 hsa-miR-6817-5p hsa-miR-6822-3p hsa-miR-212-5p hsa-miR-4796-3p hsa-let-7a-5p hsa-miR-106a-5p hsa-miR-6878-3p hsa-miR-574-5p hsa-miR-15a-5p hsa-miR-1236-5p hsa-miR-1227-3p hsa-miR-1185-5p hsa-let-7c-5p hsa-miR-362-3p hsa-miR-185-5p hsa-miR-302b-3p
hsa-miR-744-3p hsa-miR-6845-3p hsa-miR-6817-3p hsa-miR-6089 hsa-miR-3153 hsa-miR-3074-5p hsa-miR-483-5p hsa-miR-16-5p hsa-miR-4717-5p hsa-miR-4649-3p hsa-miR-4526 hsa-miR-3941 hsa-miR-26b-5p hsa-miR-6744-3p hsa-miR-192-3p hsa-miR-6516-5p hsa-miR-30d-3p hsa-miR-4329 hsa-miR-766-3p hsa-let-7d-5p hsa-miR-376a-5p hsa-miR-548q hsa-miR-374a-5p hsa-miR-4430 hsa-miR-302c-3p
hsa-miR-384 hsa-miR-6512-3p hsa-miR-873-3p hsa-miR-6873-5p hsa-miR-3652 hsa-miR-32-5p hsa-miR-199b-5p hsa-miR-6747-3p hsa-miR-4735-5p hsa-miR-4466 hsa-miR-640 hsa-miR-181c-5p hsa-let-7g-5p hsa-miR-4706 hsa-miR-432-3p hsa-miR-1271-5p hsa-miR-564 hsa-miR-4303 hsa-miR-181d-5p hsa-miR-519e-3p hsa-miR-3924 hsa-miR-410-3p hsa-miR-4648 hsa-miR-675-5p hsa-miR-6760-5p
hsa-miR-6088 hsa-miR-6776-5p hsa-miR-101-5p hsa-miR-6879-3p hsa-miR-3194-3p hsa-miR-23b-3p hsa-miR-6809-3p hsa-miR-6501-5p hsa-miR-569 hsa-miR-466 hsa-let-7i-5p hsa-miR-107 hsa-miR-615-3p hsa-miR-6894-3p hsa-miR-297 hsa-miR-2467-3p hsa-miR-301a-3p hsa-miR-6838-5p hsa-miR-4644 hsa-miR-5589-5p hsa-miR-1224-3p hsa-miR-6130 hsa-miR-335-5p hsa-miR-6739-5p hsa-miR-519d-3p
hsa-miR-4523 hsa-miR-103b hsa-miR-4658 hsa-miR-8485 hsa-miR-4500 hsa-miR-3660 hsa-miR-539-5p hsa-miR-3605-5p hsa-miR-6849-3p hsa-miR-6848-3p hsa-miR-92b-3p hsa-miR-3199 hsa-miR-302d-3p hsa-miR-373-3p hsa-miR-193b-3p hsa-miR-1304-3p hsa-miR-4483 hsa-miR-484 hsa-miR-6731-5p hsa-miR-650 hsa-miR-627-3p hsa-miR-8052 hsa-miR-337-3p hsa-miR-4804-3p hsa-miR-365a-5p
hsa-miR-4448 hsa-miR-4693-3p hsa-miR-6511a-5p hsa-miR-329-3p hsa-miR-504-3p hsa-miR-21-5p hsa-miR-1910-3p hsa-miR-3664-3p hsa-miR-5197-3p hsa-miR-6790-3p hsa-miR-4769-3p hsa-miR-377-5p hsa-miR-6778-3p hsa-miR-6769b-5p hsa-miR-215-3p hsa-miR-7156-3p hsa-miR-20b-5p hsa-miR-3614-3p hsa-miR-367-3p hsa-miR-8083 hsa-miR-4781-3p hsa-miR-3124-3p hsa-miR-1293 hsa-miR-6514-3p hsa-miR-3679-5p
hsa-miR-122b-3p hsa-miR-8057 hsa-miR-4695-5p hsa-miR-483-3p hsa-miR-1827 hsa-miR-103a-3p hsa-miR-363-3p hsa-miR-421 hsa-miR-4257 hsa-miR-5687 hsa-miR-520b-3p hsa-miR-877-3p hsa-miR-940 hsa-miR-5586-3p hsa-miR-510-5p hsa-miR-891a-3p hsa-miR-6766-5p hsa-miR-181a-5p hsa-miR-323a-3p hsa-miR-520h hsa-miR-3612 hsa-miR-21-3p hsa-miR-7705 hsa-miR-6783-3p hsa-miR-5008-5p
hsa-miR-130a-3p hsa-let-7f-5p hsa-miR-545-5p hsa-miR-205-3p hsa-miR-4672 hsa-miR-218-5p hsa-miR-520d-3p hsa-miR-215-5p hsa-miR-1248 hsa-miR-1537-3p hsa-miR-3135b hsa-miR-367-5p hsa-miR-378a-5p hsa-miR-4325 hsa-miR-1303 hsa-miR-4510 hsa-miR-6733-5p hsa-miR-149-5p hsa-miR-7162-3p hsa-miR-7703 hsa-miR-4731-5p hsa-miR-4297 hsa-miR-509-3-5p hsa-miR-500b-3p hsa-miR-122-5p
hsa-miR-30e-3p hsa-miR-199a-5p hsa-miR-3927-5p hsa-miR-6506-5p hsa-miR-1262 hsa-miR-30a-3p hsa-miR-760 hsa-miR-25-3p hsa-let-7e-5p hsa-miR-20a-5p hsa-miR-6813-3p hsa-miR-4743-3p hsa-miR-182-5p hsa-miR-4704-3p hsa-miR-302a-3p hsa-miR-6867-5p hsa-miR-4770 hsa-miR-191-5p hsa-miR-4768-5p hsa-miR-372-3p hsa-miR-922 hsa-miR-6873-3p hsa-miR-4504 hsa-miR-1294 hsa-miR-665
hsa-miR-1343-3p hsa-miR-4311 hsa-miR-6127 hsa-miR-15b-5p hsa-miR-301b-3p hsa-miR-296-3p hsa-miR-7152-5p hsa-miR-6720-5p hsa-miR-186-3p hsa-miR-6893-5p hsa-miR-520e-3p hsa-miR-6133 hsa-miR-202-3p hsa-miR-5581-5p hsa-miR-1245b-3p hsa-miR-30a-5p hsa-miR-567 hsa-miR-509-5p hsa-miR-4515 hsa-miR-619-5p hsa-miR-6818-5p hsa-miR-6761-5p hsa-miR-515-3p hsa-miR-6833-3p hsa-miR-590-3p
hsa-miR-10a-5p hsa-miR-548c-3p hsa-miR-3659 hsa-miR-96-5p hsa-miR-6854-5p hsa-miR-32-3p hsa-miR-603 hsa-miR-6790-5p hsa-miR-302e hsa-miR-942-5p hsa-miR-134-5p hsa-miR-330-3p hsa-miR-512-3p hsa-miR-365b-5p hsa-miR-375-3p hsa-miR-190a-3p hsa-miR-1193 hsa-miR-6793-3p hsa-miR-432-5p hsa-miR-4701-3p hsa-miR-3133 hsa-miR-130b-3p hsa-miR-5693 hsa-miR-6131 hsa-miR-183-5p
hsa-miR-6857-3p hsa-miR-454-3p hsa-miR-106b-5p hsa-miR-583 hsa-miR-4744 hsa-miR-4295 hsa-miR-3666 hsa-miR-6129 hsa-miR-223-5p hsa-miR-4762-3p hsa-miR-661 hsa-miR-424-5p hsa-miR-5011-5p hsa-miR-3663-5p hsa-miR-3944-5p hsa-miR-548ah-5p hsa-miR-520a-3p hsa-miR-1305 hsa-miR-455-3p hsa-miR-4458 hsa-miR-4757-5p hsa-miR-22-3p

microRNA set: G-protein alpha-subunit binding (GO:0001965)
